Human herpesvirus 4 type 2 helicase-primase subunit BBLF4
Homo sapiens, Enrichr library Virus-Host PPI P-HIPSTer 2020

Set type: human proteins that interact, or are predicted to interact, with a virus or viral protein
Resource: http://phipster.org/

Genes (43):
ABCA10, ABCA5, ABCA9, ABCB1, ABCB10, ABCB11, ABCB4, ABCB6, ABCB7, ABCB8, ABCC1, ABCC10, ABCC11, ABCC12, ABCC2, ABCC3, ABCC6, ABCC8, ABCC9, ABCD2, ABCG4, ABCG8, ATM, BRCA1, CFTR,
ESR1, GRB2, OPA1, SFN, SRC, STAT1, STAT3, TAP1, TAP2, TK1, UBC, VCP, YWHAB, YWHAE, YWHAG, YWHAH, YWHAQ, YWHAZ
